Organism: Homo sapiens
Source: Harmonizome dataset GeneRIF Biological Term Annotations
Set type: biological term
Association: gene-biological term associations from literature-supported statements describing functions of genes
Measurement: association by literature curation

Genes (22):
NOX4 MBP HMOX2 PPARG CRP ICAM1 KCNMA1 VCAM1 PTX3 CBS IRF3 SELE PRKN NOS2 ABCB1 TNF HIF1A NPPB EIF2AK3 MMP1 HMOX1 CYP2E1

Gene set: monoxide
